Gene list: base-excision repair (GO:0006284)
Species: Caenorhabditis elegans
Database: WormEnrichr library GO Biological Process 2018
Set type: genes annotated to a Gene Ontology biological process

Genes (12):
- xpa-1 (XPA C-terminal domain-containing protein)
- apn-1 (Apurinic-apyrimidinic endonuclease)
- exo-3 (DNA-(apurinic or apyrimidinic site) endonuclease;exodeoxyribonuclease III)
- pold-1 (DNA polymerase delta catalytic subunit)
- ung-1 (Uracil-DNA glycosylase)
- ercc-1 (ERCC1-like central domain-containing protein)
- hmg-12 (High mobility group protein hmg-12)
- nth-1 (Endonuclease III homolog)
- pole-1 (DNA polymerase epsilon catalytic subunit)
- polq-1 (DNA polymerase theta)
- wrn-1 (ATP-dependent helicase wrn-1)
- mre-11 (Double-strand break repair protein mre-11)
